GO term: regulation of synaptic transmission, GABAergic
Species: Caenorhabditis elegans
Database: Gene Ontology annotations
Description: Any process that modulates the frequency, rate or extent of GABAergic synaptic transmission, the process of communication from a neuron to another neuron across a synapse using the neurotransmitter gamma-aminobutyric acid (GABA).
Identifier: GO:0032228
Parent terms: is a modulation of chemical synaptic transmission
Regulates: regulates synaptic transmission, GABAergic
Child terms with annotated genes: positive regulation of synaptic transmission, GABAergic (4)
Aspect: biological process
Evidence codes: IBA biological aspect of ancestor; IGI genetic interaction; IMP mutant phenotype

Genes annotated directly (8):
- ced-10 (Ras-related protein ced-10): involved in, IMP PMID:19797046
- mig-15 (Serine/threonine-protein kinase mig-15): involved in, IMP PMID:19797046
- pll-1 (Phosphoinositide phospholipase C): involved in, IBA
- abts-1 (Anion exchange protein): involved in, IGI with egl-47 PMID:21427702
- kcc-2 (K+/Cl-Cotransporter): involved in, IGI with egl-47 PMID:21427702
- rab-3 (Ras-related protein Rab-3): involved in, IMP PMID:19797046
- ina-1 (Integrin alpha ina-1): involved in, IMP PMID:19797046
- mig-2 (Ras-related C3 botulinum toxin substrate 1;Signal recognition particle protein): involved in, IMP PMID:19797046

Further genes annotated to more specific terms (4):
unc-75 nca-2 mec-15 unc-77
